# SM3L.a

Organism: Caenorhabditis elegans
Source: Alliance of Genome Resources curated wild-type expression

post-embryonic cell of pedigree SM3L.a

Genes expressed here (1):
- dig-1 (Mesocentin): (Nematoda Life Stage, in situ reporter) PMID:16887823

Identifier: WBbt:0007336
Parent terms: is a post-embryonic cell
